GO term: pantothenate metabolic process
Species: Canis lupus familiaris
Database: Gene Ontology annotations
Description: The chemical reactions and pathways involving pantothenate, the anion of pantothenic acid, the amide of beta-alanine and pantoic acid. It is a B complex vitamin that is a constituent of coenzyme A and is distributed ubiquitously in foods.
Identifier: GO:0015939
Synonyms: pantothenate metabolism; vitamin B5 metabolic process; vitamin B5 metabolism
Parent terms: is a modified amino acid metabolic process; is a monocarboxylic acid metabolic process
Aspect: biological process
Evidence codes: IBA biological aspect of ancestor; IEA electronic annotation; ISS sequence or structural similarity

Genes annotated directly (2):
- VNN1 (vanin 1): involved in, ISS; IBA; IEA
- A0A8I3MLY9: involved in, IEA
